DNA strand elongation involved in DNA replication
Candidozyma auris, Gene Ontology annotations

The process in which an existing DNA strand is extended by activities including the addition of nucleotides to the 3' end of the strand, complementary to an existing template, as part of DNA replication.

Identifier: GO:0006271
Synonyms: DNA replication elongation
Parent terms: is a DNA strand elongation; part of DNA-templated DNA replication
Child terms with annotated genes: leading strand elongation (1); lagging strand elongation (5); DNA strand elongation involved in cell cycle DNA replication (5)
Aspect: biological process
Evidence codes: IEA electronic annotation

Genes annotated directly: acts upstream of or within, IEA (8):
- B9J08_005241
- B9J08_004301
- B9J08_001258
- B9J08_000880
- B9J08_005418
- B9J08_001960
- B9J08_002724
- B9J08_003338

Further genes annotated to more specific terms (6):
B9J08_002675 B9J08_001675 B9J08_002845 B9J08_001693 B9J08_001109 B9J08_005462
